Organism: Mus musculus
Source: miEAA, SM2miR mature

microRNAs (2):
- mmu-miR-20a-5p
- mmu-miR-21a-5p

microRNA set: Everolimus
